# hsa-miR-3622a-5p

Organism: Homo sapiens
Source: ENCORI (starBase), predicted sites supported by Argonaute CLIP-seq

Targets (744):
IRGQ, VAMP3, KIAA1671, ZNF304, TMED10, MPHOSPH9, PCDHA13, CHST12, LUM, XRCC2, TEAD1, SEC14L5, CCNK, SLC36A1, NUP58, GXYLT1, RARG, GABARAPL2, GATAD2B, PDXDC1, FBXO2, ARPC4, ERLIN2, KPNA5, ZSWIM6,
CHST3, PALS2, SLC44A2, PCDH10, SP1, HEATR6, SPTBN1, QSER1, QKI, GALNT10, NSD2, TBC1D13, THSD4, SNTB2, WIPF2, IFNAR2, B4GALT1, PROSER3, IL6ST, ZNF500, ICE2, WDR82, RMND5A, ZNF704, MAPK14,
METTL9, RTL8A, TPI1, SRP19, URM1, TIMM13, CRYBG3, AC068831.6, FRMD8, SORL1, CBL, IL11, SIX4, MAPRE3, SGPP1, RETREG1, PCDHA6, MDN1, SMAD3, TEX261, TFAP4, CBX2, MAPK8IP3, H6PD, ICMT,
RIF1, ATL3, PCDHAC1, TXN2, SNAP29, PTBP2, PLXNA2, SLC17A5, SF3A1, FASTKD4, MRI1, TNS3, ATP6V0E1, CDCP1, GPRC5A, NIPSNAP2, MLLT6, PELI2, PAPSS2, SLC6A15, RAB3D, RLIM, BPNT2, TRPS1, STK36,
SEPTIN9, GJC1, N4BP1, SPCS3, RFFL, SKI, SLC2A13, CD44, PTBP1, FAM199X, PADI2, GPT2, SND1, SPRED2, GOLGA8B, TPPP3, SLC9D1, DDIAS, CABLES2, LDLR, TENT4B, OGFOD2, DSG2, CMTM7, WTIP,
ENPP4, MCM3AP, EDEM1, ZDHHC2, TRAF4, KDM2A, LRRC8A, ZFAND5, PRRX1, LAD1, CYB5D1, TRAM2, PTTG1IP, FBLIM1, AEN, ARHGAP35, VANGL2, SLC35F5, FCF1, THOC5, LPL, FCHSD2, DNM2, RCC2, BCL2L11,
TP53BP1, AC114490.1, BLOC1S5-TXNDC5, HEBP1, HSPA4, HIPK3, RASSF2, TXNDC5, PPARGC1B, MIB1, CRKL, COL5A1, DUSP5, GTPBP8, PSEN1, ZSCAN22, TBX5, FAABTP, C2orf69, SPRING1, SLC35D1, ARPC1B, POLE3, SNX16, CSDE1,
AL135905.2, MRPS26, CREB3L2, SERPINB9, AHR, DCLRE1B, ZKSCAN8, ANKRD50, ANKS6, TLN1, UBR4, STYX, LYRM2, TMTC3, SLC9A3, PRLR, GINM1, HIRA, CXADR, EPHA4, SRSF2, FGF5, LEMD3, XYLT2, ARAF,
DENND6A, POGLUT1, GGA2, NEMP1, EHD3, WDFY3, L2HGDH, MAP4, GPR107, FMNL3, DIDO1, CTXN1, WSB2, ANKRD17, AHSG, SFXN1, MAP3K2, SARM1, RIMS3, CDCA7L, ARHGAP19, REEP3, KSR2, VPS37C, EEF1AKMT2,
LZTR1, PSMA1, PRKD2, ABCA1, GRK6, USP22, NIPA1, CD164, APP, CLCN5, SERINC2, PAICS, KCTD7, CREG1, WASF2, LMO4, ADAM19, MGRN1, SPEN, PDE4D, SH3PXD2A, PCDHA1, PABIR2, ETS1, SCD,
EIF1AY, CCND2, DUSP3, AGAP1, TUBA1B, G3BP1, MAGT1, LDLRAP1, ATRN, RAB2B, PINK1, MLEC, P3H2, PACC1, EIF4G1, SPECC1L, ITPRIPL2, EVI5, NIBAN1, TBC1D16, TECPR2, ANO6, TRIB3, MYL6, ERBB3,
PCDHA10, IFI44L, MPZL1, CRTC3, TCF12, GRK2, RHBDF2, MTR, CDH1, AC018523.2, FLII, EFHD2, MGLL, PDGFC, ZNF106, FAM114A1, TK2, MARS2, MVB12B, JMJD1C, CDK6, DISP2, SAR1B, MRPL49, OSBPL8,
RELA, TMEM47, FAM81A, EAF1, ZFP36L1, PODXL, CCDC86, TWSG1, CHST14, TRIM14, CREBRF, ATP2B4, SLC35C1, SNAP23, JMJD4, TRA2B, C1orf21, ABHD14A-ACY1, SLC38A2, SMARCC1, GNAI3, NOM1, ETF1, WDR76, CACFD1,
AL591806.2, GRB2, MAVS, TRIM23, GABRG2, MYO9B, PRC1, LCLAT1, SEC22C, LYSMD3, ZBTB44, TNRC6B, PXN, PALM, ANKRD1, FADS2, MYPOP, IGFBP5, FAM174C, KIF1B, SERTAD4, GNAI2, GOLPH3, NFYA, RAPGEF5,
SGTB, BRWD1, AHCYL2, LSM12, VHL, RBM47, ANKRD10, LANCL1, ITPKB, SPRED3, PLEKHH1, TRIM25, STAT3, TRPM4, TCF4, TSC22D1, ENDOD1, RNF144B, PRKAR2A, SLC25A30, HOXA5, NIP7, ZNF445, TUBA1C, ZEB2,
MAPK1, JADE3, TMOD2, TADA2B, SEPTIN4, FAM53B, FSTL1, MYORG, PCDHA5, ATXN7, STARD4, FZD5, F11R, TTL, GAN, CAMK2B, CBX5, SGPL1, POLR2D, CD2BP2, NRAS, MIDEAS, LTO1, NNT, GPATCH2L,
CENPV, MXD4, KIF3B, CNOT6L, TNFRSF10B, CRAMP1, NOL12, ZRANB2, RASSF3, ATAD1, IGF2BP2, COL4A1, NTRK3, AGTRAP, SAMD4A, RTL10, PTPN23, ASTN2, SH3BP2, PCDHA8, MYO1D, C22orf39, MSH6, MIEF1, PPP1R12B,
LUC7L2, SORT1, BRWD3, ZFAND3, HADHB, TACC1, CLCN3, SH3GL3, AR, PCDHA7, NUTF2, ARFIP1, GIMAP6, DDX52, UBE4A, PLXND1, GNA12, PPP6R3, SLC12A7, ANGPTL2, GNAS, RHOG, ATXN1L, SH3BGRL2, NAV2,
TTN, ACY1, LPP, AAMP, ZNF598, SPRED1, SLC39A9, MTMR3, MGAT4A, ZNF207, EGR1, CCDC12, CPSF4, SCN2A, YAP1, JPT2, DLX3, EIF6, SOD2, SPIN1, NFIX, PLEC, NEDD4, CPOX, PEX26,
PXDN, CTDSPL, DPY19L3, SGMS2, SERTAD2, ARHGAP29, PCDHA12, ZNF516, NFIB, TUBA1A, SELENOI, NCAPH, PPIF, MAP2, TPRG1L, AL121753.1, DACT3, KIAA0930, DRAM1, CTDSP2, TMEM107, AKT2, U2SURP, TMC7, SLC16A1,
DNAJB14, PRKG1, ENTPD4, RNF217, HMBOX1, MPI, NFIC, NT5DC3, LY6E, RSBN1L, GIT2, NFIA, APAF1, ADGRB2, EEF1A1, RREB1, SUCO, RTL8B, RBM15B, SH3PXD2B, TMEM248, SLITRK6, HDHD5, MINK1, PCSK9,
MARVELD1, PCDHA11, PNKD, MYO1B, GATA6, SPOPL, CTNNB1, CREB5, SIKE1, C2orf68, PROX1, CCSER2, RRP15, ESR1, FLOT2, SYPL2, PLEK, ESYT2, ZSWIM8, ANKLE2, MME, UBE2G2, GGA3, CPD, FNDC3B,
BCAP31, CCNG2, FGFR1, PDK3, STK26, AGPS, PLEKHF2, SLC38A12, ZYG11B, R3HDM1, ELF4, SUSD6, ITGB1, COLGALT1, GK5, EYA1, SDE2, TMEM35B, BCL7B, PDE4B, EMP2, UBXN7, ILK, KIF21A, ALDH5A1,
UNC5B, MRPL27, PLXNC1, REPIN1, ZNF280B, TMEM43, TMEM245, MAPKAPK3, EBF3, LGALS3BP, ASB1, STC1, CTNNBIP1, PGAP1, SSH2, POLE, LAMC1, SMAD5, CDC14A, GALNT7, SNAI2, HACD2, NPY1R, SESN3, GLCE,
SERP1, DDX3X, CDS2, MAP2K1, PM20D2, TMEM50B, ITPR3, UBTD2, TOP1, TNS1, FARP1, TRAK1, PCDHAC2, MTURN, BTBD7, HNRNPU, HEATR1, E2F3, APLN, SNN, AC004223.3, PTP4A1, CRCP, SLC8A1, FURIN,
PPP2R1B, CTDSP1, PYGO2, OTUD4, IGSF8, BTN2A1, SLC12A2, UBE3A, AKAP13, PLOD3, TTPAL, RASSF5, PIK3C2A, DVL3, REL, DPP9, LYPD3, DCAF16, SLC1A2, QRICH1, PRKCA, MCC, NCLN, ZNF3, VMA21,
TIMP3, NR3C1, PCDHA9, LRRC58, TMEM128, PHF19, ASPA, EIF4EBP2, MEGF9, MGAT5, FOXK1, CPNE3, CEBPA, SV2B, STK39, NECAB1, PTPRU, UBE2K, S1PR3, CARD8, RYK, SERINC3, TMEM263, GPR180, UBE2G1,
ZMPSTE24, BCL2, TM7SF3, DPY19L4, PLEKHA1, FCHO2, RPRD2, CAV1, PCDH1, CMTM4, PCDHA2, AL031708.1, GMFB, ASTN1, IKBIP, KANK1, USP36, PPARA, TNRC6A, ABL2, CYB561D1, CHIC1, ADM2, PTDSS1, SLC2A10,
BMAL2, PCDHA3, SMC1A, BTBD3, CKAP5, ZBED3, ADSS2, UBFD1, UNC119B, RPS6KA4, CD2AP, CLOCK, KNOP1, MAN1A2, P4HA1, IFI16, NUP50, PLP2, USP38, DOCK5, VPS36, TMEM164, SNX30, FGD1, ANKRD29,
LARP1, TMEM33, SEPTIN2, MACROD2, TMED7, TP53INP2, STK40, GNPDA1, DORIP1, IQGAP1, GRIA4, ESYT1, TUB, PCDHA4, PDPR, CHP1, RASAL2, AMMECR1, SOCS5
